Aspergillus niger CBS 513.88: curated Gene Ontology annotations (part 1 of 2)
Source: UniProt-GOA
Evidence codes: EXP inferred from experiment; IC inferred by curator; IDA direct assay; IEP expression pattern; IGC genomic context; IGI genetic interaction; IMP mutant phenotype; IPI physical interaction; ISA sequence alignment; ISS sequence or structural similarity; NAS non-traceable author statement; TAS traceable author statement

(+)-kotanin biosynthetic process (biological process, GO:1900596)
- ktnC (Bicoumarin synthase ktnC): involved in, IMP PMID:22945023; involved in, IDA PMID:26389790
- ktnB (O-methyltransferase kntB): involved in, IMP PMID:22945023
- An12g03950 (holo-[acyl-carrier-protein] synthase): acts upstream of or within, IMP PMID:21277986
- ktnS (Kotanin synthase): involved in, IMP PMID:22945023

D-sorbitol catabolic process (biological process, GO:0006062)
- An07g01290 (D-xylulose reductase): acts upstream of or within, IMP PMID:22245674

D-xylose catabolic process (biological process, GO:0042843)
- xyrA (Probable NAD(P)H-dependent D-xylose reductase xyrA): acts upstream of or within, IMP PMID:10760176

ERAD pathway (biological process, GO:0036503)
- An01g14100 (Ubiquitin-like domain-containing protein): acts upstream of or within, IMP PMID:20922374

L-arabinose metabolic process (biological process, GO:0046373)
- abfA (Probable alpha-L-arabinofuranosidase A): acts upstream of or within, IDA PMID:22460593

Mo-molybdopterin cofactor biosynthetic process (biological process, GO:0006777)
- cnxG (Molybdopterin synthase sulfur carrier subunit): involved in, ISS
- cnxH (Molybdopterin synthase catalytic subunit): involved in, ISS

aerobic electron transport chain (biological process, GO:0019646)
- nuo51 (NADH dehydrogenase [ubiquinone] flavoprotein 1, mitochondrial): acts upstream of or within, IMP PMID:8365409

arabinan metabolic process (biological process, GO:0031221)
- abfB (Probable alpha-L-arabinofuranosidase B): acts upstream of or within, IC PMID:8961556

arabinose catabolic process (biological process, GO:0019568)
- An11g01120 (D-xylose reductase [NAD(P)H]): acts upstream of or within, IMP PMID:22155165
- xyrA: acts upstream of or within, IMP PMID:22155165

arabinose metabolic process (biological process, GO:0019566)
- abfB: involved in, ISS
- abfA: involved in, ISS

aromatic amino acid catabolic process (biological process, GO:0009074)
- fdc1 (Ferulic acid decarboxylase 1): involved in, IDA PMID:26083743

asexual sporulation (biological process, GO:0030436)
- An02g09250 (V-type proton ATPase subunit): acts upstream of or within, IMP PMID:22222772

asexual sporulation resulting in formation of a cellular spore (biological process, GO:0043936)
- An01g09290 (Trehalase): acts upstream of or within, IMP PMID:23116628
- An02g03160 (Developmental regulator FlbA): acts upstream of or within, IMP PMID:23461488
- atg8 (Autophagy-related protein 8): acts upstream of or within, IMP PMID:23700238
- pkaR (cAMP-dependent protein kinase regulatory subunit): acts upstream of or within, IMP PMID:12177358

autophagy (biological process, GO:0006914)
- atg1 (Serine/threonine-protein kinase atg1): acts upstream of or within, IMP PMID:23700238
- atg8: acts upstream of or within, IMP PMID:23700238

benzoate catabolic process (biological process, GO:0043639)
- bphA (Benzoate 4-monooxygenase bphA): acts upstream of or within, IDA PMID:8987724; acts upstream of or within, IMP PMID:1868576

carbohydrate catabolic process (biological process, GO:0016052)
- An18g04330 (Mandelate racemase/muconate lactonizing enzyme C-terminal domain-containing protein): acts upstream of or within, IDA PMID:24382357
- pgxA (Probable exopolygalacturonase A): acts upstream of or within, IDA PMID:16822232
- An16g05390 (L-fuconate dehydratase): acts upstream of or within, IDA PMID:24382357
- bglA (Probable beta-glucosidase A): acts upstream of or within, IDA PMID:20181208
- An13g00920 (Mandelate racemase/muconate lactonizing enzyme C-terminal domain-containing protein): acts upstream of or within, IDA PMID:24382357

carbohydrate metabolic process (biological process, GO:0005975)
- suc1 (Beta-fructofuranosidase): acts upstream of or within, IMP PMID:20502893
- An01g13610 (Glycosyl hydrolase family 13 catalytic domain-containing protein): acts upstream of or within, IDA PMID:18048915
- lacA (Beta-galactosidase A): acts upstream of or within, IMP PMID:11956748
- axlA (Alpha-xylosidase A): acts upstream of or within, IDA PMID:22033931
- inuA (Extracellular endo-inulinase inuA): acts upstream of or within, IDA PMID:22813590

carbon catabolite repression of transcription (biological process, GO:0045013)
- creC (Probable catabolite repression protein creC): involved in, ISS
- creB (Probable ubiquitin carboxyl-terminal hydrolase creB): involved in, ISS

cell wall organization or biogenesis (biological process, GO:0071554)
- An02g12210 (MADS-box domain-containing protein): acts upstream of or within, IMP PMID:16164567

cell wall polysaccharide catabolic process (biological process, GO:0044347)
- faeA (Probable feruloyl esterase A): acts upstream of or within, IDA PMID:9406381

cellular response to acidic pH (biological process, GO:0071468)
- PAD1 (Flavin prenyltransferase PAD1, mitochondrial): acts upstream of or within, IEP PMID:20452450; acts upstream of or within, IMP PMID:20452450; acts upstream of or within, IMP PMID:18039817
- pyrA (Orotidine 5'-phosphate decarboxylase): acts upstream of or within, IMP PMID:18375817

cellular response to arsenic-containing substance (biological process, GO:0071243)
- An01g03120 (SPX domain-containing protein): acts upstream of or within, IMP PMID:22467499

cellular response to heat (biological process, GO:0034605)
- mpdA (Mannitol-1-phosphate 5-dehydrogenase): acts upstream of or within, IMP PMID:12912888
- An01g09290: acts upstream of or within, IMP PMID:23116628

cellular response to oxidative stress (biological process, GO:0034599)
- mpdA: acts upstream of or within, IMP PMID:12912888
- atg1: acts upstream of or within, IMP PMID:23700238
- atg8: acts upstream of or within, IMP PMID:23700238

cellular response to phosphate starvation (biological process, GO:0016036)
- phyA (Phytase A): acts upstream of or within, IDA PMID:8387447

cinnamic acid catabolic process (biological process, GO:0046281)
- PAD1: acts upstream of or within, IMP PMID:18039817

conidiophore development (biological process, GO:0070787)
- An14g05350 (Pigment biosynthesis protein Ayg1): acts upstream of or within, IMP PMID:21277986
- An12g03950: acts upstream of or within, IMP PMID:21277986

demethylkotanin biosynthetic process (biological process, GO:1900599)
- An12g03950: acts upstream of or within, IMP PMID:21277986

endoplasmic reticulum unfolded protein response (biological process, GO:0030968)
- An01g00160 (BZIP domain-containing protein): involved in, IMP PMID:14730445

establishment of cell polarity (biological process, GO:0030010)
- An02g04280 (Stress activated MAP kinase interacting protein): acts upstream of or within, IMP PMID:19749177

eukaryotic translation initiation factor 2 complex assembly (biological process, GO:1905143)
- cdc123 (Translation initiation factor eIF2 assembly protein): involved in, ISS

fumonisin catabolic process (biological process, GO:1900540)
- An12g03950: acts upstream of or within, IMP PMID:21277986

funalenone biosynthetic process (biological process, GO:1901366)
- An12g03950: acts upstream of or within, IMP PMID:21277986

fungal-type cell wall assembly (biological process, GO:0071940)
- agtB (4-alpha-glucanotransferase agtB): involved in, IDA PMID:17496125
- agtA (4-alpha-glucanotransferase agtA): involved in, IDA PMID:17496125

fungal-type cell wall polysaccharide biosynthetic process (biological process, GO:0051278)
- agtB: involved in, IDA PMID:17496125
- agtA: involved in, IDA PMID:17496125
- An02g08670 (Sugar phosphate transporter domain-containing protein): acts upstream of or within, IGI with AspGD:ASPL0000205867 PMID:26526354

galactose catabolic process (biological process, GO:0019388)
- An16g01640 (Zn(2)-C6 fungal-type domain-containing protein): acts upstream of or within, IMP PMID:23063944

glucan catabolic process (biological process, GO:0009251)
- eglA (Endoglucanase A): acts upstream of or within, IDA PMID:11916668

heme biosynthetic process (biological process, GO:0006783)
- An07g10040 (coproporphyrinogen oxidase): acts upstream of or within, IMP PMID:24113826
- An15g02690 (Ferrochelatase): acts upstream of or within, IMP PMID:24113826

hemicellulose catabolic process (biological process, GO:2000895)
- abnA (Probable arabinan endo-1,5-alpha-L-arabinosidase A): acts upstream of or within, IDA PMID:7764386
- abfA: acts upstream of or within, IDA PMID:7764056

hyphal growth (biological process, GO:0030448)
- An02g04280: acts upstream of or within, IMP PMID:19749177

intracellular calcium ion homeostasis (biological process, GO:0006874)
- An08g03090 (Calcium-transporting ATPase): acts upstream of or within, IMP PMID:22906851
- pmrA (P-type Ca(2+) transporter): acts upstream of or within, IMP PMID:22906851; acts upstream of or within, IMP PMID:11356574

intracellular manganese ion homeostasis (biological process, GO:0030026)
- pmrA: acts upstream of or within, IMP PMID:11356574

intracellular protein transport (biological process, GO:0006886)
- srgA (Secretion related GTPase srgA-Aspergillus niger): acts upstream of or within, IMP PMID:11489135

iron-sulfur cluster assembly (biological process, GO:0016226)
- nar1 (Cytosolic Fe-S cluster assembly factor nar1): involved in, ISS

lactose catabolic process (biological process, GO:0005990)
- lacA: involved in, IDA PMID:28391618

lipid catabolic process (biological process, GO:0016042)
- An16g01880 (feruloyl esterase): acts upstream of or within, IDA PMID:17636383; acts upstream of or within, IMP PMID:22112821

mannan catabolic process (biological process, GO:0046355)
- manA (Probable mannan endo-1,4-beta-mannosidase A): acts upstream of or within, IDA PMID:22225502

mannitol biosynthetic process (biological process, GO:0019593)
- mpdA: acts upstream of or within, IMP PMID:12912888

melanin biosynthetic process (biological process, GO:0042438)
- albA (Non-reducing polyketide synthase albA): acts upstream of or within, IMP PMID:21176790

naphtho-gamma-pyrone biosynthetic process (biological process, GO:1900787)
- albA: acts upstream of or within, IMP PMID:21277986
- An12g03950: acts upstream of or within, IMP PMID:21277986

obsolete styrene metabolic process (biological process, GO:0018966)
- fdc1: involved in, IDA PMID:26083743

ochratoxin A biosynthetic process (biological process, GO:1900818)
- P0DUR9 (Probable cyclase otaY): acts upstream of or within, ISS PMID:33391201
- otaA (Highly reducing polyketide synthase otaA): involved in, TAS PMID:27667988; acts upstream of or within, IMP PMID:27959549
- otaB (Nonribosomal peptide synthetase otaB): involved in, TAS PMID:27667988; acts upstream of or within, ISS PMID:33391201
- otaR1 (Transcription factor otaR1): acts upstream of positive effect, IDA PMID:35143724
- otaC (Cytochrome P450 monooxygenase otaC): involved in, TAS PMID:27667988; acts upstream of or within, ISS PMID:33391201
- otaD (Flavin-dependent halogenase otaD): involved in, TAS PMID:27667988; acts upstream of or within, ISS PMID:33391201

ochratoxin A catabolic process (biological process, GO:1900817)
- Am2 (Ochratoxinase): involved in, IDA PMID:24947135

orlandin biosynthetic process (biological process, GO:1900821)
- An12g03950: acts upstream of or within, IMP PMID:21277986

oxaloacetate metabolic process (biological process, GO:0006107)
- An07g08390 (Contig An07c0260, genomic contig): acts upstream of or within, IDA PMID:19133276

pectin catabolic process (biological process, GO:0045490)
- pelB (Probable pectin lyase B): involved in, ISS
- pgxC (Probable exopolygalacturonase C): involved in, ISS
- pelD (Probable pectin lyase D): involved in, ISS
- pgaE (Probable endopolygalacturonase E): involved in, ISS
- plyA (Probable pectate lyase A): acts upstream of or within, IDA PMID:11112543; involved in, ISS
- rhgA (Probable rhamnogalacturonase A): involved in, ISS
- pgxB (Probable exopolygalacturonase B): involved in, ISS
- rhgB (Probable rhamnogalacturonase B): involved in, ISS
- pgaD (Probable endopolygalacturonase D): involved in, ISS
- pelC (Probable pectin lyase C): involved in, ISS
- pgaC (Probable endopolygalacturonase C): involved in, ISS
- pelA (Probable pectin lyase A): acts upstream of or within, IDA PMID:1934134; acts upstream of or within, IMP PMID:1934134; involved in, ISS
- pgaX (Probable exopolygalacturonase X): involved in, ISS
- pelF (Probable pectin lyase F): involved in, ISS
- pgxA: involved in, ISS
- galA (Probable arabinogalactan endo-beta-1,4-galactanase A): involved in, ISS
- pgaB (Probable endopolygalacturonase B): involved in, ISS
- pgaI (Probable endopolygalacturonase I): involved in, ISS
- pgaII (Probable endopolygalacturonase II): involved in, ISS
- pgaA (Probable endopolygalacturonase A): involved in, ISS

peptide catabolic process (biological process, GO:0043171)
- An05g00070 (Leucine aminopeptidase 2): involved in, ISS
- apsA (Aminopeptidase): acts upstream of or within, IDA PMID:11495983

pigment metabolic process involved in developmental pigmentation (biological process, GO:0043324)
- An14g05350: acts upstream of or within, IMP PMID:21277986
- albA: acts upstream of or within, IMP PMID:21277986
- An12g03950: acts upstream of or within, IMP PMID:21277986
- An14g05370 (Contig An14c0180, genomic contig): acts upstream of or within, IMP PMID:21277986

polysaccharide catabolic process (biological process, GO:0000272)
- faeA: acts upstream of or within, IDA PMID:11931668
- faeB (Probable feruloyl esterase B): acts upstream of or within, IDA PMID:11931668

positive regulation of DNA-templated transcription (biological process, GO:0045893)
- prtT (Transcriptional activator of proteases prtT): involved in, IMP PMID:18930158
- xlnR (Xylanolytic transcriptional activator xlnR): involved in, ISS

positive regulation of actin filament polymerization (biological process, GO:0030838)
- An02g14200 (Cell division control protein 42 homolog): acts upstream of or within, IMP PMID:21205013

positive regulation of asexual sporulation resulting in formation of a cellular spore (biological process, GO:0043945)
- pkaR: acts upstream of or within, IMP PMID:12177358

positive regulation of sporulation resulting in formation of a cellular spore (biological process, GO:0045881)
- An02g03160: acts upstream of or within, IMP PMID:23461488

propionate catabolic process (biological process, GO:0019543)
- An15g01920 (Citrate synthase): acts upstream of or within, IDA PMID:23832368; acts upstream of or within, IMP PMID:23832368

protein N-linked glycosylation (biological process, GO:0006487)
- alg3 (Dol-P-Man:Man(5)GlcNAc(2)-PP-Dol alpha-1,3-mannosyltransferase): acts upstream of or within, IMP PMID:24076077

protein catabolic process (biological process, GO:0030163)
- An18g06220 (alpha-1,2-Mannosidase): acts upstream of or within, IMP PMID:20922374
- An03g04600 (Polyubiquitin binding protein): acts upstream of or within, IMP PMID:20922374
- papA (AB hydrolase-1 domain-containing protein): acts upstream of or within, IDA PMID:15654623
- An15g00640 (Derlin): acts upstream of or within, IMP PMID:20922374
- An01g14100: acts upstream of or within, IMP PMID:20922374

protein folding (biological process, GO:0006457)
- pdiA (Protein disulfide-isomerase): acts upstream of or within, IDA PMID:15837393

protein histidyl modification to diphthamide (biological process, GO:0017183)
- cbr1 (NADH-cytochrome b5 reductase 1): involved in, ISS

protein maturation (biological process, GO:0051604)
- yae1 (Protein yae1): involved in, ISS

protein processing (biological process, GO:0016485)
- kexB (P/Homo B domain-containing protein): acts upstream of or within, IMP PMID:14636707

protein transport to vacuole involved in ubiquitin-dependent protein catabolic process via the multivesicular body sorting pathway (biological process, GO:0043328)
- hulA (Probable E3 ubiquitin-protein ligase hulA): involved in, ISS

protein ubiquitination (biological process, GO:0016567)
- hulA: involved in, ISS

proteolysis (biological process, GO:0006508)
- apsA: acts upstream of or within, IDA PMID:11495983
- An04g02850 (Peptidase S9 prolyl oligopeptidase catalytic domain-containing protein): acts upstream of or within, IDA PMID:12571053
- pepA (Aspergillopepsin-1): acts upstream of or within, IDA PMID:19621078
- kexB: acts upstream of or within, IDA PMID:11561725; acts upstream of or within, IMP PMID:10618249
- EPR (Endoprotease endo-Pro): acts upstream of or within, IDA PMID:23685896

pyrimidine nucleotide-sugar transmembrane transport (biological process, GO:0090481)
- An02g08670: acts upstream of or within, IGI with AspGD:ASPL0000205867 PMID:26526354

rRNA processing (biological process, GO:0006364)
- grc3 (Polynucleotide 5'-hydroxyl-kinase grc3): involved in, ISS

regulation of DNA-templated transcription (biological process, GO:0006355)
- An02g12210: acts upstream of or within, IMP PMID:16164567
- otaR1: acts upstream of or within, IDA PMID:35143724

regulation of actin cytoskeleton organization (biological process, GO:0032956)
- An02g04280: acts upstream of or within, IMP PMID:19749177

regulation of carbon utilization (biological process, GO:0043609)
- creA (Probable DNA-binding protein creA): acts upstream of or within, IGI with AspGD:ASPL0000004200 PMID:8359691; acts upstream of or within, IMP PMID:9308182

regulation of gene expression (biological process, GO:0010468)
- creA: acts upstream of or within, IMP PMID:17005986

regulation of protein catabolic process (biological process, GO:0042176)
- prtT: involved in, IMP PMID:18930158

regulation of protein ubiquitination (biological process, GO:0031396)
- An11g02830 (Arrestin C-terminal-like domain-containing protein): involved in, ISS

response to unfolded protein (biological process, GO:0006986)
- bipA (Endoplasmic reticulum chaperone BIP): involved in, ISS PMID:9370263

secondary metabolic process (biological process, GO:0019748)
- pynI (Thioesterase pynI): acts upstream of or within, IGC PMID:24106156
- An13g02960 (Ketosynthase family 3 (KS3) domain-containing protein): acts upstream of or within, NAS PMID:22228366
- An02g14220 (3-oxoacyl-[acyl-carrier-protein] synthase): acts upstream of or within, NAS PMID:22228366
- An04g01150 (Carrier domain-containing protein): acts upstream of or within, NAS PMID:22228366
- An01g11770 (Carrier domain-containing protein): acts upstream of or within, NAS PMID:22228366
- An09g00450 (NRPS-like enzyme): acts upstream of or within, NAS PMID:22228366
- An04g04340 (Carrier domain-containing protein): acts upstream of or within, NAS PMID:22228366
- An08g10930 (Ketosynthase family 3 (KS3) domain-containing protein): acts upstream of or within, NAS PMID:22228366
- pynH (Aspartic protease-like protein pynH): acts upstream of or within, IGC PMID:24106156
- An11g09720 (Carrier domain-containing protein): acts upstream of or within, NAS PMID:22228366
- An12g07070 (Carrier domain-containing protein): acts upstream of or within, NAS PMID:22228366
- An09g02100 (Polyketide synthase): acts upstream of or within, NAS PMID:22228366
- An16g06720 (Carrier domain-containing protein): acts upstream of or within, NAS PMID:22228366
- An03g01820 (Carrier domain-containing protein): acts upstream of or within, NAS PMID:22228366
- An02g05070 (Carrier domain-containing protein): acts upstream of or within, NAS PMID:22228366
- An14g01910 (Carrier domain-containing protein): acts upstream of or within, NAS PMID:22228366
- An10g00140 (6-methylsalicylic acid synthase): acts upstream of or within, NAS PMID:22228366
- pynB (FAD-linked oxidoreductase pynB): acts upstream of or within, IGC PMID:24106156
- An11g04280 (Carrier domain-containing protein): acts upstream of or within, NAS PMID:22228366
- An15g04140 (Carrier domain-containing protein): acts upstream of or within, NAS PMID:22228366
- An07g01030 (Contig An07c0020, genomic contig): acts upstream of or within, NAS PMID:22228366
- An05g01060 (Carrier domain-containing protein): acts upstream of or within, NAS PMID:22228366
- An08g04820 (NRPS-like enzyme): acts upstream of or within, NAS PMID:22228366
- An12g02730 (Carrier domain-containing protein): acts upstream of or within, NAS PMID:22228366
- albA: acts upstream of or within, NAS PMID:22228366
- An12g07230 (Carrier domain-containing protein): acts upstream of or within, NAS PMID:22228366
- An11g05960 (Carrier domain-containing protein): acts upstream of or within, NAS PMID:22228366
- mlfA (Malformin synthetase mlfA): acts upstream of or within, NAS PMID:22228366
- An11g00360 (Contig An11c0010, genomic contig): acts upstream of or within, IGC PMID:24106156
- An11g05500 (Carrier domain-containing protein): acts upstream of or within, NAS PMID:22228366
- An11g00230 (FAD-binding PCMH-type domain-containing protein): acts upstream of or within, IGC PMID:24106156
- An13g03040 (Carrier domain-containing protein): acts upstream of or within, NAS PMID:22228366
- An03g00650 (Carrier domain-containing protein): acts upstream of or within, NAS PMID:22228366
- An01g06950 (Polyketide synthase): acts upstream of or within, NAS PMID:22228366
- An12g10090 (Carrier domain-containing protein): acts upstream of or within, NAS PMID:22228366
- epaA (Non-reducing polyketide synthase epaA): acts upstream of or within, NAS PMID:22228366
- An11g05570 (Carrier domain-containing protein): acts upstream of or within, NAS PMID:22228366
- An01g01130 (Carrier domain-containing protein): acts upstream of or within, NAS PMID:22228366
- pynA (Hybrid PKS-NRPS synthetase pynA): acts upstream of or within, IGC PMID:24106156
- caaA (Hybrid PKS-NRPS synthetase caaA): acts upstream of or within, NAS PMID:22228366
- adaA (Non-reducing polyketide synthase adaA): acts upstream of or within, NAS PMID:22228366
- An11g00050 (Carrier domain-containing protein): acts upstream of or within, NAS PMID:22228366
- pynD (Cytochrome P450 monooxygenase pynD): acts upstream of or within, IGC PMID:24106156
- An03g05680 (Carrier domain-containing protein): acts upstream of or within, NAS PMID:22228366
- An09g00520 (Carrier domain-containing protein): acts upstream of or within, NAS PMID:22228366
- An02g10140 (Carrier domain-containing protein): acts upstream of or within, NAS PMID:22228366
- An03g03520 (Carrier domain-containing protein): acts upstream of or within, NAS PMID:22228366
- An02g08290 (Contig An02c0260, genomic contig): acts upstream of or within, NAS PMID:22228366
- An09g01930 (Carrier domain-containing protein): acts upstream of or within, NAS PMID:22228366
- An04g10030 (Carrier domain-containing protein): acts upstream of or within, NAS PMID:22228366
- An09g05340 (Polyketide synthase): acts upstream of or within, NAS PMID:22228366
- An09g05110 (Carrier domain-containing protein): acts upstream of or within, NAS PMID:22228366
- An09g01290 (Carrier domain-containing protein): acts upstream of or within, NAS PMID:22228366
- An04g06260 (Carrier domain-containing protein): acts upstream of or within, NAS PMID:22228366
- An02g00840 (Carrier domain-containing protein): acts upstream of or within, NAS PMID:22228366
- An10g00630 (Ketosynthase family 3 (KS3) domain-containing protein): acts upstream of or within, NAS PMID:22228366
- An11g00240 (NmrA-like domain-containing protein): acts upstream of or within, IGC PMID:24106156
- An15g02130 (Carrier domain-containing protein): acts upstream of or within, NAS PMID:22228366
- An08g09220 (Carrier domain-containing protein): acts upstream of or within, NAS PMID:22228366
- otaA: acts upstream of or within, NAS PMID:22228366
- An13g02430 (Carrier domain-containing protein): acts upstream of or within, NAS PMID:22228366
- pynRA (Transcription factor pynR): acts upstream of or within, IGC PMID:24106156
- An02g00210 (Carrier domain-containing protein): acts upstream of or within, NAS PMID:22228366
- otaB: acts upstream of or within, NAS PMID:22228366
- pynF (MFS-type transporter pynF): acts upstream of or within, IGC PMID:24106156
- An11g03920 (Carrier domain-containing protein): acts upstream of or within, NAS PMID:22228366
- An03g05140 (Carrier domain-containing protein): acts upstream of or within, NAS PMID:22228366
- An14g04850 (Polyketide synthase): acts upstream of or within, NAS PMID:22228366
- An03g06380 (Carrier domain-containing protein): acts upstream of or within, NAS PMID:22228366
- An04g04380 (Carrier domain-containing protein): acts upstream of or within, NAS PMID:22228366
- An11g06460 (Polyketide synthase): acts upstream of or within, NAS PMID:22228366
- An02g00450 (Carrier domain-containing protein): acts upstream of or within, NAS PMID:22228366
- An03g05440 (Polyketide synthase): acts upstream of or within, NAS PMID:22228366
- An03g06010 (Carrier domain-containing protein): acts upstream of or within, NAS PMID:22228366
- An12g02670 (Carrier domain-containing protein): acts upstream of or within, NAS PMID:22228366
- pynE (Oxidase pynE): acts upstream of or within, IGC PMID:24106156
- pynC (Methyltransferase pynC): acts upstream of or within, IGC PMID:24106156
- An12g10860 (Carrier domain-containing protein): acts upstream of or within, NAS PMID:22228366
- pynG (FAD-dependent monooxygenase pynG): acts upstream of or within, IGC PMID:24106156
- An16g00600 (Carrier domain-containing protein): acts upstream of or within, NAS PMID:22228366
- ktnS: acts upstream of or within, NAS PMID:22228366
- An15g05090 (Carrier domain-containing protein): acts upstream of or within, NAS PMID:22228366
- An15g07530 (Carrier domain-containing protein): acts upstream of or within, NAS PMID:22228366
- An09g01690 (Carrier domain-containing protein): acts upstream of or within, NAS PMID:22228366
- An18g00520 (Carrier domain-containing protein): acts upstream of or within, NAS PMID:22228366
- An11g05940 (Carrier domain-containing protein): acts upstream of or within, NAS PMID:22228366
